TTC13 (Homo sapiens): relations recorded in MSigDB transcription factor motif sets

TTC13 has its expression controlled by MYOG; STAT6; TCF3.